Organism: Mus musculus
Source: miEAA, miRTarBase mature

microRNAs (19):
- mmu-miR-709
- mmu-miR-532-5p
- mmu-miR-3473c
- mmu-miR-706
- mmu-miR-339-5p
- mmu-miR-511-5p
- mmu-miR-3089-5p
- mmu-miR-1195
- mmu-miR-10b-5p
- mmu-miR-351-5p
- mmu-miR-1952
- mmu-miR-1199-5p
- mmu-miR-298-5p
- mmu-miR-125a-5p
- mmu-miR-490-3p
- mmu-miR-125b-5p
- mmu-miR-10a-5p
- mmu-miR-125a-3p
- mmu-miR-546

microRNA set: Dqx1
